Organism: Bos taurus
Source: Gene Ontology annotations
Aspect: biological process
Evidence codes: ISS sequence or structural similarity

Genes annotated directly (1):
- EGR1 (early growth response 1): involved in, ISS

GO term: cellular response to heparin
Any process that results in a change in state or activity of a cell (in terms of movement, secretion, enzyme production, gene expression, etc.) as a result of a heparin stimulus.
Identifier: GO:0071504
Parent terms: is a response to heparin; is a cellular response to nitrogen compound; is a cellular response to oxygen-containing compound
